# glomerular capillary formation

Organism: Mus musculus
Source: Gene Ontology annotations
Aspect: biological process
Evidence codes: IEA electronic annotation; IEP expression pattern; IMP mutant phenotype

The process that gives rise to a glomerular capillary. This process pertains to the initial formation of a structure from unspecified parts.

Genes annotated directly (3):
- Bmp4 (bone morphogenetic protein 4): involved in, IMP PMID:18272846
- Notch2 (notch 2): involved in, IEP PMID:15821257; IEA
- Notch3 (notch 3): involved in, IEP PMID:15821257; IEA

Further genes annotated to more specific terms (3):
- Pdgfrb (platelet derived growth factor receptor, beta polypeptide)
- Tcf21 (transcription factor 21)
- Pdgfra (platelet derived growth factor receptor, alpha polypeptide)

Identifier: GO:0072104
Parent terms: is a angiogenesis; part of glomerulus vasculature morphogenesis
Child terms with annotated genes: metanephric glomerular capillary formation (3)
